Organism: Homo sapiens
Source: Orphanet rare diseases and associated genes

Associated genes (1):
- LCT (lactase): disease-causing germline mutation(s), PMID:16400612

Disease: Congenital lactase deficiency
Congenital lactase deficiency is a rare severe gastrointestinal disorder in newborns primarily reported in Finland and characterized clinically by watery diarrhea on feeding with breast-milk or lactose-containing formula.
Identifier: ORPHA:53690
Parent terms: is a Disorder of carbohydrate absorption and transport; is a Congenital intestinal disease due to an enzymatic defect
